# Pulmonary Veno-Occlusive Disease (disorder)

Organism: Homo sapiens
Source: DisGeNET, all sources
Class: Disease or Syndrome

Score 0.3 or more (2):
BMPR2 EIF2AK4

Score below 0.1, mostly text-mined (9):
- ACVRL1 (activin A receptor like type 1)
- APLNR (apelin receptor)
- CPB1 (carboxypeptidase B1)
- ENG (endoglin)
- ERG (ETS transcription factor ERG)
- HTR2B (5-hydroxytryptamine receptor 2B)
- KCNK3 (potassium two pore domain channel subfamily K member 3)
- SLC6A4 (solute carrier family 6 member 4)
- CHDH (choline dehydrogenase)

UMLS: C0034091
